# Group 3 Innate Lymphoid Cell, human - Spleen

Organism: Homo sapiens
Source: Enrichr library HuBMAP ASCTplusB augmented 2022
Set type: marker genes of a cell type
Resource: https://hubmapconsortium.github.io/ccf-asct-reporter/

Genes (104):
PPP1R9A, TMEM204, IL4I1, IL7R, ADAM12, SCART1, KLRC2, MIXL1, MPZL3, NCALD, ST8SIA1, TRDC, CFAP251, KRT81, JMY, ARSJ, RAB27A, IL18RAP, MATN2, IL26, IPCEF1, STAT4, TGM2, LINGO4, CXCR6,
POGLUT2, AFAP1L1, MAML2, SLFN12L, SLC25A48, SAMD3, NCAM1, COLQ, GPR68, GRAMD2B, EFCAB8, SCML4, OPTN, ELOVL6, WIPF3, STN1, PTPN4, HIF3A, KLRC4-KLRK1, PYROXD2, LPAL2, FSD1, ID2, EPHA4, APBB1,
KRT86, KLRC1, BCAS1, B3GALT5, NCR2, IL1R1, TNFRSF18, KLRB1, CD96, IL2RB, EEF1A1P14, FKBP11, SPOCK2, SLFN5, TRBC1, KLRG1, RORC, KLRK1, GREM1, SH2D2A, TNFSF14, HNF4A, SH2D1B, CSF2, RP11-452D12.1,
GPR171, TRGC2, SH3GL1P1, PYHIN1, MATK, ENPP1, CD247, SLC4A10, PRF1, KCTD10, SPATA4, IFNL1, TGFBR3, PTGDR, CACNB1, TMIGD2, IL32, IL23R, NCR1, PRKCH, CFH, KIT, TXK, GNLY, RNF157,
F2R, LIPH, NMUR1, TC2N
